# PMC8858629-CTM2-12-e702-s005.xlsx-LC UP-Unnamed 0

Organism: Homo sapiens
Source: Enrichr library Rummagene signatures
Set type: gene sets mined from supplementary tables of open-access papers
Resource: https://rummagene.com/

Labelled up (257):
ABI2, ACADVL, ACSL3, ACTG1, ADAMTS1, AFDN, AHCYL1, AK3, AKT1, ALCAM, ALYREF, ANXA7, APLP2, APOD, APP, ASS1, ATF4, ATP1A1, ATP2B1, ATRX, B3GNT7, BCL7C, BIRC3, BMP2, BPNT2,
BRD4, BRI3, BTG1, CAVIN1, CCL2, CCNI, CCNL1, CD44, CD81, CD82, CDCP1, CEBPD, CHI3L1, CHMP1B, CLMP, CLPTM1L, COL6A2, CPE, CREG1, CSDE1, CSF1, CTDNEP1, CTDSP2, CTSS, CXCL1,
CXCL2, CXCL3, CXCL5, CXCL6, CYLD, CYP1B1, DSE, DUSP1, DYNLT3, EDIL3, EEF1A1, EEF1A1P5, EEF1D, EEF2, EIF3B, ELL2, EPAS1, ESM1, EVA1B, EXT2, FAM3C, FGF2, FGFR1, FGFRL1, FOS,
FOXO3, G0S2, GAREM1, GBP1, GBP2, GBP3, GLTP, GNAI1, GNAI2, GNAS, GNB1, GOLGA4, GSN, GTF2I, HDGF, HEBP2, HMGA1, HNRNPD, ICAM1, ID1, ID2, ID4, IER2, IER3, IER5,
IFNAR2, IFNGR2, IGFBP3, IL11, IL23A, IL6, IL6ST, IRAK1, ISG20, ITGB5, ITPRIPL2, JAK1, JUN, JUNB, JUND, KMT2A, KMT2E, LAMB3, LAMC2, LOX, LPAR1, LPP, LRP10, MAP2K2, MAP4K4,
MAPKAPK2, MAPKBP1, MARCKS, MAST4, MBD2, MGAT1, MGAT4B, MMP1, MOXD1, MPZL1, MT-ATP6, MT-CO2, MT-CO3, MT-CYB, MT-ND1, MT-ND2, MT-ND3, MT-ND4, MT-ND5, MTCH1, MTHFD2L, MTURN, MXD1, MYH9, MYO1D,
NFIB, NFKB1, NFKB2, NFKBIA, NFKBIZ, NIBAN1, NINJ1, NOP53, NR1D1, NUCKS1, OGFRL1, P3H2, P4HB, PDE4B, PDGFRA, PDPN, PHC2, PHLDA1, PHLDA2, PIM3, PLPP3, PMAIP1, PNRC1, PPP1R14B, PRKAR1A,
PSD3, PSMD2, PTEN, PTGS2, PTP4A1, PTP4A2, QKI, RAB13, RAB21, RASD1, RASSF8, RB1CC1, RBMS1, RELB, RNF19B, RPL13A, RPL27A, RPL7, RPS11, RPS2, RPS20, RTN3, RUNX1, RYK, S100A16,
SAMD4B, SAV1, SDCBP, SERPINA1, SESTD1, SIRPA, SLC15A4, SLC39A14, SLC43A3, SLC7A2, SLK, SMOX, SMTN, SNF8, SNX3, SNX9, SOCS3, SOD2, SPPL2A, SPRY2, SRSF9, STARD10, STEAP1, STEAP1B, STUB1,
SWAP70, SYNJ2, TACC1, TAF10, TAPBP, TFPI2, TLE5, TMED2, TMEM158, TMX4, TNFAIP2, TNFAIP8, TNFRSF11B, TNIP1, TPM4, TRAF1, TRPS1, TSC22D1, TUSC1, TWSG1, UBALD2, UBE2H, UBE2M, UBE2Z, UGCG,
USP13, VCP, WTAP, YWHAH, ZC3H12A, ZFP36L1, ZNRF1

Study: PMC8858629
